Organism: Homo sapiens
Source: HGNC gene groups

Major (32):
DSC2 DSG2 CDH11 CDH12 CDH5 CDH24 CDH26 CELSR2 CDH10 CDH8 DSC3 CDH2 CDH17 DSG4 CELSR1 CDH19 CDH1 CDH3 CDH9 CELSR3 CDH20 DSG1 CDH7 CDH18 CDH22
DSC1 CDH4 CDH13 CDH15 DSG3 CDH6 CDH16

Protocadherins (76):
- PCDH1 (protocadherin 1)
- PCDH10 (protocadherin 10)
- PCDH11X (protocadherin 11 X-linked)
- PCDH11Y (protocadherin 11 Y-linked)
- PCDH12 (protocadherin 12)
- PCDH17 (protocadherin 17)
- PCDH18 (protocadherin 18)
- PCDH19 (protocadherin 19)
- PCDH20 (protocadherin 20)
- PCDH7 (protocadherin 7)
- PCDH8 (protocadherin 8)
- PCDH9 (protocadherin 9)
- PCDHA1 (protocadherin alpha 1)
- PCDHA10 (protocadherin alpha 10)
- PCDHA11 (protocadherin alpha 11)
- PCDHA12 (protocadherin alpha 12)
- PCDHA13 (protocadherin alpha 13)
- PCDHA14 (protocadherin alpha 14 (pseudogene))
- PCDHA2 (protocadherin alpha 2)
- PCDHA3 (protocadherin alpha 3)
- PCDHA4 (protocadherin alpha 4)
- PCDHA5 (protocadherin alpha 5)
- PCDHA6 (protocadherin alpha 6)
- PCDHA7 (protocadherin alpha 7)
- PCDHA8 (protocadherin alpha 8)
- PCDHA9 (protocadherin alpha 9)
- PCDHA@ (protocadherin alpha cluster, complex locus)
- PCDHAC1 (protocadherin alpha subfamily C, 1)
- PCDHAC2 (protocadherin alpha subfamily C, 2)
- PCDHACT (protocadherin alpha constant)
- PCDHB1 (protocadherin beta 1)
- PCDHB10 (protocadherin beta 10)
- PCDHB11 (protocadherin beta 11)
- PCDHB12 (protocadherin beta 12)
- PCDHB13 (protocadherin beta 13)
- PCDHB14 (protocadherin beta 14)
- PCDHB15 (protocadherin beta 15)
- PCDHB16 (protocadherin beta 16)
- PCDHB17P (protocadherin beta 17 pseudogene)
- PCDHB18P (protocadherin beta 18 pseudogene)
- PCDHB19P (protocadherin beta 19 pseudogene)
- PCDHB2 (protocadherin beta 2)
- PCDHB3 (protocadherin beta 3)
- PCDHB4 (protocadherin beta 4)
- PCDHB5 (protocadherin beta 5)
- PCDHB6 (protocadherin beta 6)
- PCDHB7 (protocadherin beta 7)
- PCDHB8 (protocadherin beta 8)
- PCDHB9 (protocadherin beta 9)
- PCDHB@ (protocadherin beta cluster)
- PCDHG@ (protocadherin gamma cluster)
- PCDHGA1 (protocadherin gamma subfamily A, 1)
- PCDHGA10 (protocadherin gamma subfamily A, 10)
- PCDHGA11 (protocadherin gamma subfamily A, 11)
- PCDHGA12 (protocadherin gamma subfamily A, 12)
- PCDHGA2 (protocadherin gamma subfamily A, 2)
- PCDHGA3 (protocadherin gamma subfamily A, 3)
- PCDHGA4 (protocadherin gamma subfamily A, 4)
- PCDHGA5 (protocadherin gamma subfamily A, 5)
- PCDHGA6 (protocadherin gamma subfamily A, 6)
- PCDHGA7 (protocadherin gamma subfamily A, 7)
- PCDHGA8 (protocadherin gamma subfamily A, 8)
- PCDHGA9 (protocadherin gamma subfamily A, 9)
- PCDHGB1 (protocadherin gamma subfamily B, 1)
- PCDHGB2 (protocadherin gamma subfamily B, 2)
- PCDHGB3 (protocadherin gamma subfamily B, 3)
- PCDHGB4 (protocadherin gamma subfamily B, 4)
- PCDHGB5 (protocadherin gamma subfamily B, 5)
- PCDHGB6 (protocadherin gamma subfamily B, 6)
- PCDHGB7 (protocadherin gamma subfamily B, 7)
- PCDHGB8P (protocadherin gamma subfamily B, 8 pseudogene)
- PCDHGB9P (protocadherin gamma subfamily B, 9 pseudogene)
- PCDHGC3 (protocadherin gamma subfamily C, 3)
- PCDHGC4 (protocadherin gamma subfamily C, 4)
- PCDHGC5 (protocadherin gamma subfamily C, 5)
- PCDHGCT (protocadherin gamma constant)

Cadherin related (17):
FAT3 CLSTN3 CLSTN1 RET FAT2 FAT4 PCDH15 CLSTN2 FAT1 CDHR1 CDHR5 CDH23 DCHS1 CDHR4 CDHR2 CDHR3 DCHS2

Gene group: Cadherins
Cadherins are calcium-dependent transmembrane proteins that generally mediate cell-cell adhesion or cell-cell recognition and are characterized by the presence of at least two consecutive extracellular cadherin-specific motifs, called cadherin repeats, with conserved calcium-binding amino acid residues. References: PMID:28268172.
Identifier: HGNC group 16
Child terms with annotated genes: Major cadherins (CDH) (32); Protocadherins (PCDH) (76); Cadherin related (CDHR) (17)
